Compound: didanosine
Species: Homo sapiens
Database: DSigDB
Evidence: approved drug, PubChem bioassay activity

Targets (9):
- AR (androgen receptor): Potency 31.6228 uM
- CYP1A2 (cytochrome P450 family 1 subfamily A member 2)
- CYP2C19 (cytochrome P450 family 2 subfamily C member 19)
- CYP2C9 (cytochrome P450 family 2 subfamily C member 9)
- CYP2D6 (cytochrome P450 family 2 subfamily D member 6 (gene/pseudogene))
- CYP3A4 (cytochrome P450 family 3 subfamily A member 4)
- MBD2 (methyl-CpG binding domain protein 2)
- TDP1 (tyrosyl-DNA phosphodiesterase 1): Potency 7.9433 uM; Potency 9.2 uM; Potency 11.5821 uM; Potency 12.5893 uM
- UHRF1 (ubiquitin like with PHD and ring finger domains 1)
